Organism: Homo sapiens
Source: Alliance of Genome Resources disease annotations
Evidence codes: IAGP association of genotype and phenotype; IEA electronic annotation; IEP expression pattern

Associated genes (5):
- ABHD4 (abhydrolase domain containing 4, N-acyl phospholipase B): implicated via orthology, IEA based on ICT1 (Sce)
- ABHD5 (abhydrolase domain containing 5, lysophosphatidic acid acyltransferase): implicated via orthology, IEA based on ICT1 (Sce)
- IGFBP3 (insulin like growth factor binding protein 3): marker, IEP PMID:18780604
- KRT2 (keratin 2): implicated, IAGP PMID:7524919
- MDM2 (MDM2 proto-oncogene): implicated via orthology, IEA based on Mdm2 (Rno) | marker, IEP PMID:24005053

Associated genes: implicated, IAGP (4):
- ASPRV1 (aspartic peptidase retroviral like 1)
- ELOVL1 (ELOVL fatty acid elongase 1)
- KLK11 (kallikrein related peptidase 11)
- SLC27A4 (solute carrier family 27 member 4)

Further genes annotated to more specific terms (44):
ABCA12, ACSL3, ACSL4, ALDH3A1, ALDH3A2, ALDH3B1, ALDH3B2, ALOX12B, ALOXE3, CASP14, CERS3, CST6, CYP4F22, ERCC2, FLG, FOXP3, GBA1, GJB2, GNPNAT1, JUP, KRT1, KRT10, LBR, LIPN, LRP1,
MBTPS2, NIPAL4, NSDHL, ORAI1, PHGDH, PIGA, PIGL, PNPLA1, PNPLA2, PNPLA3, PNPLA5, PRSS8, SDR9C7, SPINK5, ST14, STIM1, STS, SULT2B1, TGM1

Disease: ichthyosis
A skin disease characterized by drying and scaling of skin with the accumulation of thick scales and cracks that may be painful or bleed.
Identifier: DOID:1697
Synonyms: ichthyoses; non-syndromic ichthyosis; xeroderma; xerodermas
Parent terms: is a keratosis; is a Skin Abnormalities; is a Infant, Newborn, Diseases
Child terms with annotated genes: Stormorken syndrome (2); autosomal recessive congenital ichthyosis (26); bullous congenital ichthyosiform erythroderma (1); Neu-Laxova syndrome 1 (1); keratosis pilaris atrophicans (3); photosensitive trichothiodystrophy 1 (1); CHIME syndrome (1); Sjogren-Larsson syndrome (6); X-linked ichthyosis (2); ichthyosis vulgaris (2); epidermolytic hyperkeratosis (3); IFAP Syndrome (1); Keratitis-Ichthyosis-Deafness Syndrome (1)
